alveolar secondary septum development
Mus musculus, Gene Ontology annotations

The progression of a secondary alveolar septum over time, from its formation to the mature structure. A secondary alveolar septum is a specialized epithelium that subdivides the initial saccule.

Identifier: GO:0061144
Parent terms: is a lung epithelium development; part of lung saccule development
Aspect: biological process
Evidence codes: IGI genetic interaction; IMP mutant phenotype

Genes annotated directly (4):
- Fosl2 (fos-like antigen 2): acts upstream of or within, IMP PMID:28818870
- Fgfr3 (fibroblast growth factor receptor 3): acts upstream of or within, IGI with Fgfr4 (results in development of alveolar septum) PMID:9716527
- Foxa1 (forkhead box A1): acts upstream of or within, IMP PMID:16214823
- Fgfr4 (fibroblast growth factor receptor 4): acts upstream of or within, IGI with Fgfr3 (results in development of alveolar septum) PMID:9716527
